Organism: Drosophila melanogaster
Source: Alliance of Genome Resources curated wild-type expression

Genes expressed here (2):
- rho (rhomboid): (embryonic stage 13, RNA in situ) PMID:20463031; (embryonic stage 12, RNA in situ) PMID:20463031
- slou (slouch): (embryonic stage 12, immunohistochemistry) PMID:7557389; (embryonic stage 11, immunohistochemistry) PMID:7557389; 1 more

Structure: abdominal lateral oblique muscle 1 founder cell
Muscle founder cell that generates an abdominal lateral oblique muscle 1 fiber (Cox and Baylies, 2005).
Identifier: FBbt:01000615
Parent terms: is a muscle founder cell; part of embryonic abdominal segment
